Organism: Homo sapiens
Source: ChEA3 tissue library, upper GI
Content: genes co-expressed with the factor in samples of this tissue

Co-expressed genes (300):
RP11-244J10.1 RPL3P3 HLA-H SINHCAFP1 RP11-538P18.1 KDM8 RP11-288G3.3 DCP1A IDI2 NUDT3 RPL34P27 RPS10 RP11-215A21.2 PTTG2 MRPL35P2 MAP6D1 RPLP2P1 RPS21P4 RPL35P5 FAM151A RLN2 RP13-235E23.1 RP11-336N8.3 ZSCAN1 AC097523.1
AP003419.11 SNX24 SUGCT ZNF718 MGAT2 MRPL36 RP11-454H13.1 RP11-330L19.1 ACMSD PCBP1 LILRA1 ADAM20P1 KLHL17 RPSAP41 PKD2L2 SCFD2 ORAI3 C22orf15 FCGR1A GLUD1P6 H3P4 NAA60 PRSS3 TPT1 PFN1P4
PRPF18 CALHM6 MEF2B SNRPGP15 PIH1D1 CCDC136 ZFHX2 ZIC1 STRIP1 PPP1R2 RPL12P35 PAIP2 PEX39 TMSB4XP4 RFPL1 EEF1DP2 SMURF2P1 USP3 FOXJ1 DCST1 ZNF512 MYADM MYL6B RP1-89D4.1 RPL41P2
ZFP90 ABHD16A TAS2R12P RPS9P1 LMO7DN PCBP2 METTL17 BTNL10P IFT70A AC023908.1 ATE1OSP RP11-365H23.1 HNRNPA1L3 RP5-937E21.8 RP11-64C12.3 ABCB1 WFIKKN2 SMIM26 MYH7 C6orf47 GS1-259H13.13 RP11-403I13.4 F11 EIF4ENIF1 PPIAL4F
HMGN2P15 ZNF839 RP11-104G3.2 XX-FW81066F1.2 LAMTOR4 PEMT CASP8AP2 CPVL RNF5 CELA3B CR848007.2 RP11-592N21.1 DEFB109B B3GAT3 RP11-303G3.6 RP11-106M3.2 AL135791.1 MIPEPP3 POLDIP2 OOSP1 AP005242.1 KCNK4 PTMAP5 RP11-848G14.2 AC018804.6
PPP1R2P1 LINC02881 WHR1B AQP2 PDZK1 CTD-2285G11.1 RBMY2CP RBMY2DP OR7E28P MT1DP RP11-65N13.6 RP11-1036E20.7 CYP4A26P RBMY2BP NUS1P2 RP11-23J9.6 PGBD4P3 SIGLEC22P UMAD1 RPL23AP57 CAPN3 RP11-403I13.9 RP11-15B24.3 RNY4P13 RP11-1221G12.2
ACOT6 RP11-58C22.1 AC114737.3 RP11-84A14.6 TRBV27 AC007272.3 RP11-369J21.13 FAM90A1 WASHC2EP GPR79P AC003958.1 KRT41P RP11-69H7.2 RP11-193F5.4 RP11-141C7.5 RP3-511B24.5 PARP4P3 AL450992.6 NBPF5P OR5BA1P C5orf67 BMS1P7 ZNF337 RP11-231I13.2 XXBAC-BPG32J3.20
HHATL SAA4 RP11-645C24.4 CLDN34 TRGV2 CH17-478G19.2 DPPA2P4 RP11-96A1.4 TMSB4XP6 RP11-885B4.2 RP11-392E22.5 REG3G OR5BT1P IFITM4P RP11-132M7.2 SAA2-SAA4 PINK1 AC131097.4 MYOT ANTXRLP1 AC010642.2 NRN1L PDZK1P1 TRGV1 AC096579.13
OR6E1P RP11-404P21.9 RAB40AL OR5BK1P OR52V1P CTD-2547E10.6 RP11-849F2.7 TSSK2 OR8T1P TUBA3E RP11-690I21.3 RP11-192N10.2 RP11-73B2.6 SLC25A24P1 RP11-403P17.5 ANKRD20A17P RP5-1173I20.1 RP11-402G3.5 NUP210P3 UBE2Q2P11 FRG2KP IGKJ2 DDIT4L RP11-123K3.4 OR1H1P
GRIFIN RP11-236F9.2 MRPL34 AC144568.4 AC055876.1 ANTXRL RP11-12A20.11 HNRNPCP7 PFN1P10 AC010547.9 TSSK1B AC007389.1 RP11-274B21.13 HSFY2 BP-2171C21.2 MED28P7 RP11-702H23.2 RBMY2AP RP13-210D15.9 TPBGL RPL29P23 RP1-172N19.1 RP11-55J15.2 AC004381.8 RP11-119F19.4
IMPA1P1 RP11-574E24.3 SNX18P26 AKR1C8 CDC42EP2 AC073464.7 MYBPC1 RP11-157L3.6 SFTA3 ADAM21 IGKJ1 RNF2P1 RP11-262H14.11 CDIPTOSP ST3GAL1P1 CYP4F25P CADM3 LDC1P AGAP13P RP11-506K19.1 PCBP2P1 NBPF7P RPL23AP1 RP11-119D9.4 AP002884.2
RPS26P15 AC012501.3 CSPG4P13 MT1CP KRTAP5-2 PDPK2P AC027682.1 IGHE PKD1L3 DRC11L OR52H2P CATSPERZ UBE2L4 TRGV3 SPTLC1P1 DUXAP8 RP11-403F21.4 RP13-228J13.10 CRP CPO OR6F1 ZNF85 XXBAC-BPG181B23.6 FAM25BP FAM90A12

Transcription factor: ZNF32 (zinc finger protein 32)
